Organism: Homo sapiens
Source: TFLink, small- and large-scale evidence (part 4 of 4)

Targets, continued:
SLBP, SLC10A3, SLC10A7, SLC11A2, SLC12A1, SLC12A2, SLC12A4, SLC12A5, SLC12A6, SLC12A8, SLC12A9, SLC13A3, SLC13A5, SLC14A2, SLC15A4, SLC16A1, SLC16A11, SLC16A12, SLC16A13, SLC16A5, SLC16A6, SLC17A5, SLC17A6, SLC17A7, SLC18B1,
SLC19A1, SLC19A2, SLC1A2, SLC1A3, SLC1A4, SLC1A5, SLC1A6, SLC20A1, SLC20A2, SLC22A11, SLC22A23, SLC22A4, SLC22A7, SLC23A3, SLC24A1, SLC24A2, SLC24A4, SLC25A1, SLC25A10, SLC25A11, SLC25A12, SLC25A13, SLC25A15, SLC25A16, SLC25A17,
SLC25A18, SLC25A19, SLC25A20, SLC25A22, SLC25A23, SLC25A25, SLC25A26, SLC25A28, SLC25A3, SLC25A32, SLC25A33, SLC25A34, SLC25A36, SLC25A37, SLC25A38, SLC25A39, SLC25A4, SLC25A40, SLC25A42, SLC25A44, SLC25A45, SLC25A46, SLC25A48, SLC25A5, SLC25A51,
SLC25A6, SLC26A11, SLC26A4, SLC26A5, SLC26A6, SLC27A1, SLC27A3, SLC27A4, SLC27A5, SLC27A6, SLC29A1, SLC29A2, SLC29A3, SLC2A1, SLC2A10, SLC2A11, SLC2A12, SLC2A13, SLC2A14, SLC2A2, SLC2A3, SLC2A4, SLC2A5, SLC2A8, SLC30A1,
SLC30A10, SLC30A5, SLC30A6, SLC30A7, SLC30A9, SLC31A1, SLC33A1, SLC33A2, SLC35A1, SLC35A2, SLC35A3, SLC35A4, SLC35A5, SLC35B1, SLC35B2, SLC35B3, SLC35B4, SLC35C1, SLC35D1, SLC35D4, SLC35E1, SLC35E3, SLC35E4, SLC35F1, SLC35F2,
SLC35F5, SLC35H1, SLC36A1, SLC36A4, SLC37A1, SLC37A2, SLC38A1, SLC38A10, SLC38A11, SLC38A2, SLC38A6, SLC38A7, SLC38A9, SLC39A1, SLC39A10, SLC39A11, SLC39A13, SLC39A14, SLC39A3, SLC39A6, SLC39A7, SLC39A8, SLC39A9, SLC3A2, SLC41A1,
SLC41A2, SLC43A2, SLC43A3, SLC44A1, SLC44A3, SLC45A3, SLC45A4, SLC46A1, SLC48A1, SLC49A4, SLC4A11, SLC4A1AP, SLC4A4, SLC4A5, SLC4A7, SLC4A8, SLC50A1, SLC52A3, SLC5A12, SLC5A2, SLC5A5, SLC5A6, SLC60A1, SLC60A2, SLC66A1LP,
SLC66A2, SLC66A3, SLC67A1, SLC68A1, SLC6A1, SLC6A12, SLC6A16, SLC6A8, SLC6A9, SLC71A1, SLC71A2, SLC71A3P, SLC75A1, SLC7A1, SLC7A11, SLC7A3, SLC7A6, SLC7A6OS, SLC7A7, SLC7A8, SLC8A2, SLC8B1, SLC9A1, SLC9A6, SLC9A7,
SLC9A8, SLC9A9, SLC9B1, SLCO1B7, SLCO3A1, SLF1, SLF2, SLFN12, SLFN12L, SLFN5, SLIRP, SLIRP-OT1, SLIT3, SLITRK4, SLITRK5, SLK, SLMAP, SLPI, SLTM, SLU7, SLX4, SLX4IP, SLX9, SMAD1, SMAD2,
SMAD3, SMAD4, SMAD6, SMAD7, SMAGP, SMAP2, SMARCA2, SMARCA4, SMARCA5, SMARCAD1, SMARCAL1, SMARCC1, SMARCC2, SMARCD1, SMARCD2, SMARCE1, SMC1A, SMC1B, SMC2, SMC3, SMC4, SMCHD1, SMCO4, SMCR8, SMDT1,
SMG1, SMG5, SMG6, SMG7, SMG8, SMG9, SMIM10L2A, SMIM10L2B, SMIM12, SMIM13, SMIM14, SMIM15, SMIM20, SMIM26, SMIM29, SMIM30, SMIM31, SMIM36, SMIM7, SMIM8, SMNDC1, SMO, SMPD1, SMPD2, SMPD4,
SMPDL3B, SMS, SMTN, SMTNL2, SMU1, SMUG1, SMURF1, SMYD2, SMYD3, SMYD5, SNAI1, SNAP23, SNAP25, SNAP29, SNAP47, SNAPC2, SNAPC3, SNAPC4, SNAPC5, SNAPIN, SNCAIP, SNCB, SND1, SNF8, SNIP1,
SNORC, SNRK, SNRNP200, SNRNP25, SNRNP27, SNRNP40, SNRNP70, SNRPA, SNRPA1, SNRPB, SNRPB2, SNRPC, SNRPD1, SNRPD2, SNRPD3, SNRPE, SNRPF, SNRPG, SNTB2, SNTG2, SNU13, SNUPN, SNURF, SNX1, SNX10,
SNX11, SNX12, SNX13, SNX14, SNX15, SNX16, SNX17, SNX18, SNX19, SNX2, SNX21, SNX25, SNX29, SNX3, SNX30, SNX32, SNX33, SNX5, SNX8, SOAT1, SOAT2, SOCS1, SOCS2, SOCS3, SOCS4,
SOCS5, SOCS7, SOD1, SOD2, SOHLH2, SON, SORBS1, SORBS3, SORCS1, SORCS3, SORD, SORL1, SORT1, SOS1, SOS2, SOST, SOWAHC, SOWAHD, SOX11, SOX13, SOX14, SOX15, SOX2, SOX5, SOX6,
SOX7, SOX9, SP1, SP100, SP110, SP140, SP2, SP3, SP4, SP5, SP7, SP8, SP9, SPA17, SPACA3, SPACA4, SPACA5, SPACDR, SPAG1, SPAG16, SPAG4, SPAG5, SPAG6, SPAG7, SPAG8,
SPAG9, SPAST, SPATA1, SPATA12, SPATA13, SPATA17, SPATA2, SPATA20, SPATA24, SPATA2L, SPATA31G1, SPATA32, SPATA33, SPATA4, SPATA6, SPATA7, SPATC1, SPATS2, SPATS2L, SPC24, SPCS1, SPCS2, SPCS3, SPDL1, SPDYE4,
SPECC1, SPEF1, SPEF2, SPEG, SPEN, SPESP1, SPG11, SPG7, SPHK2, SPI1, SPIB, SPICE1, SPIDR, SPIN1, SPIN2B, SPINDOC, SPINK2, SPINT1, SPINT2, SPIRE1, SPIRE2, SPMIP5, SPN, SPNS1, SPOCD1,
SPOCK2, SPOP, SPOUT1, SPP1, SPPL2A, SPPL2B, SPPL3, SPRED1, SPRED2, SPRING, SPRR3, SPRTN, SPRY1, SPRY2, SPRY4, SPRYD3, SPRYD4, SPRYD7, SPSB2, SPSB4, SPTA1, SPTAN1, SPTB, SPTBN1, SPTBN4,
SPTBN5, SPTLC1, SPTLC2, SPTY2D1, SQLE, SQOR, SQSTM1, SRA1, SRBD1, SRCAP, SRCIN1, SRD5A1, SRD5A3, SREBF1, SREBF2, SREK1, SREK1IP1, SRF, SRFBP1, SRGAP1, SRGAP2, SRGAP3, SRGN, SRI, SRM,
SRP14, SRP19, SRP54, SRP68, SRP72, SRP9, SRPK1, SRPK2, SRPRA, SRPRB, SRRD, SRRM1, SRRM2, SRRM3, SRRM4, SRRM5, SRRT, SRSF1, SRSF10, SRSF11, SRSF2, SRSF3, SRSF4, SRSF5, SRSF6,
SRSF7, SRSF8, SRSF9, SS18L2, SSB, SSBP1, SSBP2, SSBP4, SSH2, SSH3, SSNA1, SSR1, SSR2, SSR3, SSR4, SSRP1, SSTR1, SSTR5, SSU72, SSX1, ST13, ST20, ST3GAL1, ST3GAL2, ST3GAL3,
ST3GAL4, ST3GAL5, ST3GAL6, ST6GAL1, ST6GAL2, ST6GALNAC3, ST6GALNAC6, ST7, ST7L, ST8SIA1, ST8SIA2, STAB2, STAG1, STAG2, STAM, STAM2, STAMBP, STAP1, STAP2, STAR, STARD10, STARD13, STARD3, STARD3NL, STARD4,
STARD5, STARD6, STARD7, STARD9, STAT1, STAT2, STAT3, STAT4, STAT6, STAU1, STC2, STEAP1, STEAP1B, STEAP2, STEEP1, STIL, STIM1, STIM2, STIP1, STK10, STK11, STK11IP, STK16, STK17A, STK17B,
STK25, STK26, STK3, STK31, STK32B, STK32C, STK33, STK36, STK38, STK38L, STK4, STK40, STKLD1, STMN1, STMN3, STMN4, STMND1, STMP1, STN1, STOML2, STOX2, STPG1, STPG2, STRA6, STRADA,
STRADB, STRAP, STRIP1, STRN, STRN3, STT3A, STT3B, STUM, STX10, STX11, STX12, STX16, STX16-NPEPL1, STX17, STX18, STX1A, STX3, STX4, STX5, STX6, STX7, STXBP1, STXBP3, STXBP4, STXBP5,
STXBP6, STYK1, STYX, STYXL1, STYXL2, SUB1, SUCLA2, SUCLG1, SUCLG2, SUCNR1, SUCO, SUDS3, SUFU, SUGCT, SUGP1, SUGP2, SUGT1, SULF2, SULT1C4, SULT1E1, SULT2B1, SULT4A1, SULT6B1, SUMF1, SUMF2,
SUMO1, SUMO2, SUN1, SUN2, SUN3, SUOX, SUPT16H, SUPT3H, SUPT4H1, SUPT5H, SUPT6H, SUPT7L, SUPV3L1, SURF1, SURF2, SURF6, SUSD1, SUSD2, SUSD4, SUSD6, SUV39H1, SUV39H2, SUZ12, SVIL, SVIP,
SVOP, SVOPL, SWAP70, SWI5, SWT1, SYAP1, SYCE2, SYCP1, SYCP2L, SYDE2, SYF2, SYMPK, SYN1, SYN2, SYNCRIP, SYNE1, SYNGAP1, SYNGR1, SYNGR2, SYNGR3, SYNGR4, SYNJ1, SYNJ2BP, SYNJ2BP-COX16, SYNM,
SYNPO, SYNPO2, SYNRG, SYP, SYPL1, SYPL2, SYS1, SYS1-DBNDD2, SYT1, SYT14, SYT17, SYT2, SYT4, SYT5, SYT7, SYT8, SYTL1, SYTL3, SYVN1, SZRD1, SZT2, TAB1, TAB2, TAB3, TAC1,
TAC3, TACC1, TACC2, TACC3, TACO1, TACR2, TACSTD2, TADA1, TADA2B, TADA3, TAF1, TAF10, TAF11, TAF12, TAF13, TAF15, TAF1B, TAF1C, TAF1D, TAF2, TAF3, TAF4B, TAF5, TAF6, TAF6L,
TAF7, TAF7L, TAF8, TAF9, TAF9B, TAFA2, TAGAP, TAGLN, TAGLN2, TALDO1, TAMM41, TANGO2, TANGO6, TANK, TAOK1, TAOK2, TAOK3, TAP1, TAP2, TAPBPL, TARBP1, TARBP2, TARDBP, TARS1, TARS2,
TAS1R1, TAS1R3, TAS2R13, TAS2R14, TAS2R19, TAS2R38, TASL, TASOR, TASOR2, TASP1, TATDN1, TATDN2, TATDN3, TAX1BP1, TAX1BP3, TBC1D1, TBC1D10A, TBC1D12, TBC1D14, TBC1D15, TBC1D16, TBC1D17, TBC1D19, TBC1D2, TBC1D20,
TBC1D22A, TBC1D22B, TBC1D23, TBC1D25, TBC1D31, TBC1D32, TBC1D4, TBC1D5, TBC1D7, TBC1D8, TBC1D8B, TBC1D9, TBCA, TBCB, TBCC, TBCCD1, TBCD, TBCE, TBCEL, TBCK, TBK1, TBL1X, TBL1XR1, TBL1Y, TBL2,
TBL3, TBP, TBX15, TBX18, TBX20, TBX3, TBX6, TCAIM, TCEA1, TCEA2, TCEAL4, TCEAL7, TCEAL9, TCERG1, TCF12, TCF19, TCF25, TCF3, TCF4, TCF7, TCF7L1, TCF7L2, TCHP, TCIRG1, TCN2,
TCOF1, TCP1, TCP10L, TCP11, TCP11L1, TCTA, TCTN1, TCTN3, TDG, TDP2, TDRD3, TDRD7, TDRP, TEAD1, TEAD2, TEAD3, TEAD4, TECPR1, TECPR2, TECR, TEDC1, TEDC2, TEF, TEFM, TEK,
TELO2, TENM2, TENM3, TENT2, TENT4A, TENT4B, TENT5B, TEP1, TERF1, TERF2, TERF2IP, TESC, TESK1, TESK2, TESPA1, TET1, TET2, TET3, TEX10, TEX11, TEX14, TEX2, TEX261, TEX30, TEX38,
TEX50, TEX52, TEX9, TF, TFAM, TFAP2A, TFAP4, TFB1M, TFB2M, TFCP2, TFDP1, TFDP2, TFE3, TFEB, TFEC, TFF1, TFG, TFIP11, TFPT, TFR2, TFRC, TG, TGDS, TGFB2, TGFB3,
TGFBI, TGFBR1, TGFBR2, TGFBR3, TGFBR3L, TGIF1, TGIF2, TGIF2-RAB5IF, TGIF2LX, TGIF2LY, TGM5, TGM6, TGM7, TGOLN2, TGS1, THADA, THAP1, THAP10, THAP11, THAP12, THAP2, THAP3, THAP4, THAP5, THAP6,
THAP7, THAP8, THAP9, THBS1, THBS2, THBS3, THBS4, THEM4, THG1L, THNSL1, THNSL2, THOC1, THOC2, THOC3, THOC5, THOC6, THOP1, THRAP3, THRB, THSD7B, THSD8, THTPA, THUMPD1, THUMPD2, THUMPD3,
THYN1, TIA1, TIAL1, TIAM1, TIAM2, TICAM1, TICAM2, TICRR, TIFA, TIGAR, TIGD1, TIGD2, TIGD3, TIGD4, TIGD5, TIGD6, TIGD7, TIGIT, TIMCC, TIMELESS, TIMM10, TIMM10B, TIMM13, TIMM17A, TIMM17B,
TIMM21, TIMM22, TIMM23, TIMM29, TIMM44, TIMM50, TIMM8B, TIMM9, TIMMDC1, TIMP1, TIMP3, TIMP4, TINAGL1, TINF2, TIPARP, TIPE1, TIPE2, TIPIN, TIPRL, TJAP1, TJP1, TJP2, TJP3, TK1, TK2,
TKFC, TKT, TLCD1, TLCD3B, TLCD4, TLCD4-RWDD3, TLCD5, TLDC2, TLE1, TLE2, TLE3, TLE4, TLL2, TLN1, TLN2, TLNRD1, TLR1, TLR10, TLR4, TLR5, TLR6, TLR9, TLX3, TM2D1, TM2D2,
TM2D3, TM4SF1, TM6SF1, TM7SF2, TM7SF3, TM9SF1, TM9SF2, TM9SF3, TM9SF4, TMA16, TMA7, TMBIM1, TMBIM4, TMBIM6, TMC1, TMC2, TMC4, TMC5, TMC6, TMC7, TMC8, TMCC1, TMCC3, TMCO1, TMCO2,
TMCO4, TMCO6, TMED1, TMED10, TMED2, TMED4, TMED5, TMED7, TMED9, TMEFF1, TMEM100, TMEM101, TMEM102, TMEM106B, TMEM107, TMEM109, TMEM11, TMEM114, TMEM115, TMEM116, TMEM120A, TMEM120B, TMEM121B, TMEM123, TMEM125,
TMEM126A, TMEM126B, TMEM127, TMEM128, TMEM129, TMEM131, TMEM132B, TMEM134, TMEM135, TMEM138, TMEM140, TMEM141, TMEM143, TMEM144, TMEM147, TMEM14A, TMEM14B, TMEM14C, TMEM150B, TMEM151A, TMEM154, TMEM156, TMEM160, TMEM161A, TMEM165,
TMEM167A, TMEM167B, TMEM169, TMEM17, TMEM170A, TMEM175, TMEM177, TMEM178A, TMEM178B, TMEM179B, TMEM18, TMEM181, TMEM183A, TMEM184C, TMEM186, TMEM187, TMEM198, TMEM200A, TMEM200B, TMEM200C, TMEM201, TMEM203, TMEM205, TMEM208, TMEM209,
TMEM214, TMEM216, TMEM217, TMEM219, TMEM221, TMEM222, TMEM223, TMEM230, TMEM232, TMEM237, TMEM238, TMEM240, TMEM242, TMEM243, TMEM245, TMEM248, TMEM25, TMEM255A, TMEM256, TMEM256-PLSCR3, TMEM258, TMEM259, TMEM260, TMEM263, TMEM267,
TMEM268, TMEM272, TMEM33, TMEM35A, TMEM35B, TMEM38A, TMEM39A, TMEM39B, TMEM41A, TMEM41B, TMEM42, TMEM44, TMEM50A, TMEM50B, TMEM51, TMEM52, TMEM53, TMEM59L, TMEM60, TMEM62, TMEM63C, TMEM65, TMEM67, TMEM68, TMEM69,
TMEM70, TMEM71, TMEM79, TMEM80, TMEM82, TMEM86A, TMEM87A, TMEM87B, TMEM8B, TMEM9, TMEM92, TMEM94, TMEM97, TMEM9B, TMF1, TMOD1, TMOD3, TMPO, TMPRSS11D, TMPRSS13, TMPRSS3, TMPRSS4, TMPRSS9, TMSB4X, TMT1A,
TMT1B, TMTC2, TMTC3, TMTC4, TMUB1, TMUB2, TMX1, TMX2, TMX3, TMX4, TNC, TNF, TNFAIP1, TNFAIP2, TNFAIP3, TNFAIP8, TNFRSF10A, TNFRSF10B, TNFRSF10D, TNFRSF11A, TNFRSF12A, TNFRSF13B, TNFRSF17, TNFRSF19, TNFRSF21,
TNFRSF25, TNFRSF6B, TNFRSF9, TNFSF13B, TNFSF14, TNFSF4, TNFSF9, TNIK, TNIP1, TNIP2, TNIP3, TNK1, TNK2, TNKS, TNKS2, TNNC1, TNNI3K, TNNT1, TNNT2, TNPO1, TNPO2, TNPO3, TNRC18, TNRC6B, TNRC6C,
TNS1, TNS2, TNS3, TNS4, TOB1, TOB2, TOE1, TOGARAM1, TOGARAM2, TOLLIP, TOM1, TOM1L1, TOM1L2, TOMM20, TOMM20L, TOMM22, TOMM34, TOMM40, TOMM5, TOMM6, TOMM7, TOMM70, TOP1, TOP1MT, TOP2A,
TOP2B, TOP3A, TOP3B, TOP6BL, TOPBP1, TOPORS, TOR1A, TOR1AIP1, TOR1AIP2, TOR1B, TOR3A, TOR4A, TOX3, TP53, TP53BP1, TP53BP2, TP53I11, TP53I13, TP53INP1, TP53INP2, TP53RK, TP63, TPCN1, TPD52L2, TPGS1,
TPGS2, TPH2, TPI1, TPK1, TPM1, TPM3, TPM4, TPMT, TPP1, TPP2, TPR, TPRA1, TPRKB, TPRN, TPRX1, TPSG1, TPST2, TPT1, TPX2, TRA2A, TRA2B, TRABD, TRABD2A, TRABD2B, TRAC,
TRAF2, TRAF3IP2, TRAF3IP3, TRAF4, TRAF6, TRAF7, TRAFD1, TRAIP, TRAJ10, TRAJ11, TRAJ12, TRAJ22, TRAJ27, TRAJ28, TRAJ29, TRAJ30, TRAJ31, TRAJ32, TRAJ33, TRAJ34, TRAJ35, TRAJ37, TRAJ45, TRAJ46, TRAJ47,
TRAJ48, TRAJ49, TRAJ50, TRAJ52, TRAJ6, TRAJ7, TRAJ9, TRAK1, TRAK2, TRAM1, TRAM2, TRANK1, TRAP1, TRAPPC1, TRAPPC10, TRAPPC12, TRAPPC13, TRAPPC14, TRAPPC2, TRAPPC2B, TRAPPC2L, TRAPPC3, TRAPPC4, TRAPPC5, TRAPPC6A,
TRAPPC6B, TRAPPC8, TRAPPC9, TRAT1, TRAV2, TRAV29DV5, TRAV40, TRAV8-2, TRAV8-4, TRBJ1-1, TRBJ1-2, TRBJ2-1, TRBJ2-2, TRBJ2-2P, TRBJ2-3, TRBJ2-4, TRBJ2-5, TRBJ2-6, TRBJ2-7, TRBV10-1, TRBV10-2, TRBV11-3, TRBV12-3, TRBV12-5, TRBV13,
TRBV14, TRBV15, TRBV17, TRBV20-1, TRBV24-1, TRBV30, TRBV9, TRDJ1, TRDMT1, TRDN, TREML2, TRERF1, TREX1, TRGJ1, TRGJP, TRGV1, TRGV9, TRIAP1, TRIB1, TRIB2, TRIB3, TRIM11, TRIM13, TRIM16, TRIM2,
TRIM21, TRIM22, TRIM23, TRIM24, TRIM25, TRIM26, TRIM27, TRIM28, TRIM29, TRIM3, TRIM33, TRIM35, TRIM36, TRIM37, TRIM38, TRIM39, TRIM4, TRIM41, TRIM45, TRIM46, TRIM47, TRIM52, TRIM66, TRIM68, TRIM69,
TRIM7, TRIM71, TRIM74, TRIM8, TRIM9, TRIO, TRIOBP, TRIP10, TRIP4, TRIP6, TRIQK, TRIR, TRIT1, TRMO, TRMT1, TRMT10A, TRMT10B, TRMT10C, TRMT11, TRMT112, TRMT13, TRMT1L, TRMT2A, TRMT44, TRMT5,
TRMT6, TRMT61A, TRMT61B, TRMT9B, TRMU, TRNAU1AP, TRNP1, TRNT1, TROAP, TRPC1, TRPC4, TRPC4AP, TRPC7, TRPM1, TRPM4, TRPM7, TRPM8, TRPS1, TRPT1, TRPV2, TRPV4, TRUB1, TRUB2, TSACC, TSC1,
TSC2, TSC22D1, TSC22D2, TSC22D3, TSC22D4, TSEN15, TSEN2, TSEN34, TSEN54, TSFM, TSG101, TSGA10, TSHB, TSHZ2, TSKU, TSLIG1, TSLIG2, TSLIG3A, TSLIG3B, TSLIG3C, TSN, TSNAX, TSNAX-DISC1, TSNAXIP1, TSPAN1,
TSPAN10, TSPAN11, TSPAN13, TSPAN14, TSPAN15, TSPAN16, TSPAN2, TSPAN31, TSPAN33, TSPAN4, TSPAN6, TSPAN8, TSPOAP1, TSPYL1, TSPYL2, TSPYL4, TSR1, TSR2, TSR3, TSSC4, TSSK3, TSSK6, TST, TSTD1, TSTD2,
TTC1, TTC12, TTC13, TTC14, TTC16, TTC17, TTC19, TTC21A, TTC21B, TTC23, TTC27, TTC29, TTC3, TTC31, TTC32, TTC33, TTC38, TTC39A, TTC39B, TTC39C, TTC4, TTC5, TTC6, TTC7A, TTC7B,
TTC8, TTC9C, TTF1, TTF2, TTI1, TTI2, TTK, TTLL1, TTLL10, TTLL11, TTLL12, TTLL4, TTLL5, TTLL6, TTPAL, TTYH1, TTYH2, TTYH3, TUBA1A, TUBA1B, TUBA1C, TUBA4A, TUBB, TUBB2A, TUBB2B,
TUBB4B, TUBD1, TUBE1, TUBG1, TUBG2, TUBGCP2, TUBGCP3, TUBGCP5, TUBGCP6, TUFM, TUFT1, TULP3, TUSC2, TUT1, TUT7, TVP23A, TVP23B, TVP23C, TWF1, TWF2, TWSG1, TXK, TXLNA, TXLNB, TXLNG,
TXN, TXN2, TXNDC11, TXNDC12, TXNDC15, TXNDC16, TXNDC17, TXNDC8, TXNDC9, TXNIP, TXNL1, TXNL4A, TXNRD1, TXNRD3, TYK2, TYMP, TYMS, TYRO3, TYSND1, TYW1, TYW1B, TYW2, TYW3, TYW5, TZMP1,
U2AF1L4, U2AF2, U2SURP, UACA, UAP1, UBA1, UBA3, UBA5, UBA52, UBA6, UBAC1, UBAC2, UBALD1, UBALD2, UBAP1, UBAP2, UBAP2L, UBASH3B, UBB, UBC, UBE2A, UBE2B, UBE2C, UBE2D1, UBE2D2,
UBE2D3, UBE2D4, UBE2F, UBE2F-SCLY, UBE2G1, UBE2G2, UBE2H, UBE2I, UBE2J1, UBE2K, UBE2L3, UBE2M, UBE2N, UBE2O, UBE2Q1, UBE2Q2P16, UBE2R2, UBE2S, UBE2T, UBE2V1, UBE2W, UBE2Z, UBE3A, UBE3B, UBE3D,
UBE4A, UBE4B, UBFD1, UBL3, UBL4A, UBL5, UBL7, UBLCP1, UBN1, UBN2, UBOX5, UBP1, UBQLN1, UBQLN3, UBQLN4, UBR1, UBR2, UBR4, UBR5, UBR7, UBTD1, UBTD2, UBTF, UBXN1, UBXN10,
UBXN11, UBXN2A, UBXN2B, UBXN4, UBXN6, UBXN7, UBXN8, UCHL1, UCHL3, UCHL5, UCK2, UCP2, UEVLD, UFC1, UFD1, UFL1, UFM1, UFSP1, UFSP2, UGDH, UGGT1, UGGT2, UGP2, UGT1A8, UGT2A3,
UGT2B15, UGT8, UHMK1, UHRF1, UHRF2, UIMC1, ULBP1, ULBP3, ULK2, ULK3, ULK4, UMAD1, UMPS, UNC13A, UNC13B, UNC13D, UNC50, UNC5B, UNC5C, UNC5D, UNC79, UNC93B1, UNG, UNK, UNKL,
UPF1, UPF2, UPF3A, UPF3B, UPK1B, UPP1, UQCC1, UQCC2, UQCC3, UQCC5, UQCC6, UQCR10, UQCR11, UQCRB, UQCRC1, UQCRC2, UQCRH, UQCRQ, URB1, URGCP, URGCP-MRPS24, URI1, URM1, UROD, USB1,
USE1, USF1, USF2, USF3, USH1C, USHBP1, USO1, USP1, USP11, USP12, USP13, USP15, USP19, USP2, USP21, USP22, USP24, USP28, USP29, USP3, USP30, USP32, USP34, USP35, USP36,
USP37, USP38, USP39, USP4, USP40, USP42, USP43, USP44, USP45, USP47, USP48, USP49, USP5, USP53, USP54, USP6NL, USP7, USP8, USP9X, USPL1, UST, UTP11, UTP14A, UTP15, UTP18,
UTP20, UTP23, UTP25, UTP3, UTP6, UTRN, UTS2B, UVRAG, UVSSA, UXS1, UXT, VAC14, VAMP1, VAMP4, VAMP8, VANGL2, VARS1, VARS2, VASP, VAT1, VAT1L, VAV1, VAV2, VAV3, VAX1,
VCAM1, VCF1, VCL, VCP, VCPIP1, VCPKMT, VDAC1, VDAC2, VDAC3, VDR, VEGFA, VEGFB, VEGFD, VENTX, VEZF1, VEZT, VGF, VGLL2, VGLL4, VHL, VIL1, VILL, VIM, VIP, VIPAS39,
VIPR1, VIRMA, VLDLR, VMA12, VMA21, VMA22, VMAC, VMP1, VNN1, VNN2, VNN3P, VPREB1, VPREB3, VPS11, VPS13B, VPS13C, VPS13D, VPS16, VPS18, VPS25, VPS26A, VPS26B, VPS26C, VPS28, VPS29,
VPS33A, VPS33B, VPS35L, VPS36, VPS37A, VPS37B, VPS37D, VPS39, VPS41, VPS45, VPS4A, VPS4B, VPS50, VPS51, VPS52, VPS53, VPS54, VPS72, VPS8, VPS9D1, VRK1, VRK2, VRK3, VRTN, VSIG1,
VSIG10, VSNL1, VSTM2L, VTA1, VTI1A, VTI1B, VTN, VWA1, VWA3A, VWA3B, VWA5A, VWA7, VWA8, VWC2, VWC2L, VWCE, WAC, WARS1, WARS2, WAS, WASF2, WASF3, WASHC2A, WASHC2C, WASHC3,
WASHC4, WASHC5, WASL, WBP1, WBP11, WBP1L, WBP2, WBP2NL, WBP4, WDCP, WDFY1, WDFY3, WDFY4, WDHD1, WDPCP, WDR1, WDR11, WDR12, WDR13, WDR18, WDR19, WDR20, WDR24, WDR25, WDR26,
WDR27, WDR3, WDR31, WDR33, WDR35, WDR36, WDR37, WDR38, WDR4, WDR41, WDR43, WDR44, WDR45, WDR45B, WDR46, WDR47, WDR48, WDR49, WDR53, WDR54, WDR55, WDR59, WDR5B, WDR6, WDR62,
WDR7, WDR70, WDR73, WDR74, WDR75, WDR76, WDR77, WDR81, WDR82, WDR83, WDR83OS, WDR86, WDR87, WDR89, WDR90, WDR93, WDSUB1, WEE1, WFDC3, WHR1, WHRN, WIPF1, WIPF2, WIPI1, WIPI2,
WIZ, WLS, WNK1, WNK3, WNT1, WNT10A, WNT11, WNT2B, WNT3, WNT9B, WRAP53, WRN, WRNIP1, WSB1, WSB2, WSCD2, WT1, WTAP, WWC1, WWC2, WWOX, WWP1, WWP2, XAB2, XBP1,
XIRP1, XKR4, XKR5, XKR6, XKR8, XKR9, XPA, XPC, XPNPEP1, XPNPEP3, XPO1, XPO5, XPO6, XPO7, XPOT, XRCC1, XRCC2, XRCC4, XRCC5, XRCC6, XRN1, XRN2, XRRA1, XTBD1, XXYLT1,
XYLB, XYLT1, XYLT2, YAE1, YAF2, YAP1, YARS1, YARS2, YBEY, YBX1, YBX2, YBX3, YEATS4, YES1, YIF1A, YIPF1, YIPF2, YIPF3, YIPF4, YIPF5, YIPF6, YIPF7, YJEFN3, YJU2, YJU2B,
YKT6, YLPM1, YME1L1, YOD1, YPEL3, YPEL4, YPEL5, YTHDC1, YTHDC2, YTHDF1, YTHDF2, YTHDF3, YWHAB, YWHAE, YWHAG, YWHAH, YWHAQ, YWHAZ, YY1, YY2, ZACN, ZAR1L, ZBBX, ZBED10P, ZBED11,
ZBED3, ZBED4, ZBED5, ZBED6, ZBED8, ZBED8L, ZBTB1, ZBTB10, ZBTB11, ZBTB12, ZBTB14, ZBTB17, ZBTB18, ZBTB2, ZBTB20, ZBTB21, ZBTB22, ZBTB24, ZBTB25, ZBTB26, ZBTB3, ZBTB32, ZBTB34, ZBTB35, ZBTB37,
ZBTB38, ZBTB39, ZBTB4, ZBTB40, ZBTB41, ZBTB42, ZBTB43, ZBTB45, ZBTB48, ZBTB49, ZBTB5, ZBTB6, ZBTB7B, ZBTB7C, ZBTB8A, ZBTB8B, ZBTB9, ZC2HC1A, ZC2HC1B, ZC2HC1C, ZC3H10, ZC3H11A, ZC3H12A, ZC3H12C, ZC3H12D,
ZC3H13, ZC3H14, ZC3H15, ZC3H18, ZC3H3, ZC3H4, ZC3H6, ZC3H7A, ZC3H7B, ZC3HAV1, ZC3HC1, ZCCHC10, ZCCHC13, ZCCHC17, ZCCHC2, ZCCHC24, ZCCHC4, ZCCHC7, ZCCHC8, ZCCHC9, ZCRB1, ZCWPW1, ZCWPW2, ZDHHC11, ZDHHC12,
ZDHHC13, ZDHHC17, ZDHHC18, ZDHHC2, ZDHHC21, ZDHHC23, ZDHHC24, ZDHHC3, ZDHHC4, ZDHHC5, ZDHHC6, ZDHHC7, ZDHHC8, ZDHHC9, ZEB1, ZEB2, ZER1, ZFAND2B, ZFAND3, ZFAND5, ZFAND6, ZFAT, ZFC3H1, ZFHX2, ZFHX4,
ZFP1, ZFP36, ZFP36L1, ZFP36L2, ZFP37, ZFP42, ZFP62, ZFP64, ZFP69, ZFP69B, ZFP90, ZFP91, ZFP91-CNTF, ZFP92, ZFPL1, ZFPM2, ZFR, ZFR2, ZFTRAF1, ZFX, ZFY, ZFYVE1, ZFYVE16, ZFYVE19, ZFYVE26,
ZFYVE27, ZFYVE28, ZFYVE9, ZGPAT, ZGRF1, ZHX2, ZHX3, ZIC1, ZIC2, ZIC3, ZIC4, ZIC5, ZIM2, ZKSCAN1, ZKSCAN2, ZKSCAN3, ZKSCAN4, ZKSCAN5, ZKSCAN8, ZMAT1, ZMAT2, ZMAT5, ZMIZ1, ZMIZ2, ZMPSTE24,
ZMYM1, ZMYM2, ZMYM5, ZMYM6, ZMYND11, ZMYND12, ZMYND15, ZMYND8, ZNF10, ZNF106, ZNF107, ZNF112, ZNF117, ZNF12, ZNF121, ZNF133, ZNF134, ZNF136, ZNF138, ZNF14, ZNF140, ZNF141, ZNF142, ZNF143, ZNF146,
ZNF148, ZNF154, ZNF155, ZNF16, ZNF160, ZNF165, ZNF169, ZNF17, ZNF174, ZNF18, ZNF180, ZNF181, ZNF182, ZNF184, ZNF185, ZNF189, ZNF19, ZNF195, ZNF197, ZNF2, ZNF20, ZNF200, ZNF202, ZNF205, ZNF207,
ZNF211, ZNF212, ZNF213, ZNF215, ZNF217, ZNF219, ZNF23, ZNF232, ZNF235, ZNF236, ZNF24, ZNF248, ZNF25, ZNF250, ZNF251, ZNF253, ZNF254, ZNF26, ZNF260, ZNF263, ZNF266, ZNF267, ZNF268, ZNF273, ZNF274,
ZNF276, ZNF277, ZNF280C, ZNF280D, ZNF281, ZNF282, ZNF286A, ZNF292, ZNF296, ZNF3, ZNF30, ZNF300, ZNF302, ZNF311, ZNF317, ZNF318, ZNF319, ZNF320, ZNF322, ZNF324, ZNF324B, ZNF326, ZNF331, ZNF333, ZNF335,
ZNF337, ZNF34, ZNF341, ZNF343, ZNF346, ZNF35, ZNF350, ZNF354A, ZNF362, ZNF366, ZNF367, ZNF383, ZNF384, ZNF385A, ZNF391, ZNF394, ZNF395, ZNF396, ZNF397, ZNF398, ZNF407, ZNF408, ZNF41, ZNF410, ZNF414,
ZNF417, ZNF418, ZNF419, ZNF420, ZNF423, ZNF425, ZNF426, ZNF428, ZNF430, ZNF431, ZNF433, ZNF436, ZNF438, ZNF440, ZNF441, ZNF444, ZNF446, ZNF449, ZNF45, ZNF451, ZNF460, ZNF461, ZNF462, ZNF473, ZNF474,
ZNF48, ZNF484, ZNF487, ZNF488, ZNF490, ZNF491, ZNF493, ZNF497, ZNF500, ZNF501, ZNF502, ZNF503, ZNF510, ZNF511, ZNF511-PRAP1, ZNF512, ZNF513, ZNF514, ZNF516, ZNF517, ZNF518A, ZNF519, ZNF521, ZNF524, ZNF525,
ZNF526, ZNF527, ZNF528, ZNF529, ZNF532, ZNF536, ZNF540, ZNF543, ZNF544, ZNF546, ZNF547, ZNF548, ZNF549, ZNF552, ZNF554, ZNF555, ZNF557, ZNF561, ZNF562, ZNF564, ZNF565, ZNF566, ZNF569, ZNF57, ZNF570,
ZNF571, ZNF574, ZNF576, ZNF577, ZNF579, ZNF580, ZNF581, ZNF582, ZNF584, ZNF587, ZNF587B, ZNF589, ZNF592, ZNF593, ZNF594, ZNF596, ZNF598, ZNF599, ZNF600, ZNF605, ZNF607, ZNF608, ZNF609, ZNF610, ZNF611,
ZNF613, ZNF614, ZNF616, ZNF620, ZNF621, ZNF622, ZNF623, ZNF625, ZNF625-ZNF20, ZNF627, ZNF630, ZNF638, ZNF639, ZNF641, ZNF644, ZNF646, ZNF648, ZNF649, ZNF652, ZNF653, ZNF654, ZNF655, ZNF664, ZNF665, ZNF667,
ZNF668, ZNF669, ZNF670, ZNF670-ZNF695, ZNF672, ZNF674, ZNF675, ZNF678, ZNF680, ZNF683, ZNF684, ZNF687, ZNF688, ZNF691, ZNF692, ZNF695, ZNF696, ZNF699, ZNF7, ZNF700, ZNF701, ZNF704, ZNF706, ZNF709, ZNF710,
ZNF711, ZNF714, ZNF721, ZNF726, ZNF732, ZNF736, ZNF74, ZNF740, ZNF747, ZNF749, ZNF75A, ZNF76, ZNF764, ZNF765, ZNF766, ZNF768, ZNF77, ZNF770, ZNF771, ZNF772, ZNF773, ZNF775, ZNF776, ZNF777, ZNF778,
ZNF782, ZNF783, ZNF784, ZNF785, ZNF786, ZNF787, ZNF789, ZNF79, ZNF790, ZNF791, ZNF793, ZNF799, ZNF8, ZNF800, ZNF805, ZNF808, ZNF81, ZNF814, ZNF821, ZNF823, ZNF827, ZNF829, ZNF83, ZNF830, ZNF837,
ZNF839, ZNF84, ZNF843, ZNF845, ZNF846, ZNF850, ZNF862, ZNF865, ZNF875, ZNF878, ZNF888, ZNF891, ZNF90, ZNF91, ZNF92, ZNF93, ZNFX1, ZNG1A, ZNG1B, ZNHIT1, ZNHIT2, ZNHIT3, ZNHIT6, ZNRD2, ZNRF1,
ZNRF2, ZNRF3, ZP3, ZPBP, ZPBP2, ZPR1, ZRANB2, ZRANB3, ZRSR2, ZSCAN10, ZSCAN12, ZSCAN16, ZSCAN18, ZSCAN20, ZSCAN21, ZSCAN22, ZSCAN23, ZSCAN25, ZSCAN26, ZSCAN29, ZSCAN30, ZSCAN31, ZSCAN32, ZSCAN5A, ZSCAN9,
ZSWIM1, ZSWIM3, ZSWIM4, ZSWIM5, ZSWIM6, ZSWIM7, ZSWIM8, ZSWIM9, ZUP1, ZW10, ZWILCH, ZWINT, ZXDA, ZXDC, ZYG11B, ZYX, ZZEF1, ZZZ3

Transcription factor: ATF2 (activating transcription factor 2)
